GO term: uridylyltransferase activity
Species: Gallus gallus
Database: Gene Ontology annotations
Description: Catalysis of the transfer of an uridylyl group to an acceptor.
Identifier: GO:0070569
Synonyms: uridyl transferase activity; uridyltransferase activity
Parent terms: is a nucleotidyltransferase activity
Child terms with annotated genes: UDP-N-acetylglucosamine diphosphorylase activity (2); UDP-glucose:hexose-1-phosphate uridylyltransferase activity (1); RNA uridylyltransferase activity (2); UTP-monosaccharide-1-phosphate uridylyltransferase activity (1); UDP-N-acetylgalactosamine diphosphorylase activity (1)
Aspect: molecular function
Evidence codes: IEA electronic annotation

Genes annotated directly: enables, IEA (4):
UAP1, UAP1L1, UGP2, ZCCHC6

Further genes annotated to more specific terms (2):
GALT, ZCCHC11
